# Ramond-Elliott neurodevelopmental syndrome

Organism: Mus musculus
Source: Alliance of Genome Resources disease annotations
Evidence codes: IEA electronic annotation

An autosomal dominant intellectual developmental disorder characterized by global developmental delay, hypotonia, delayed walking or inability to walk, impaired intellectual development that is usually severe, and poor or absent speech that has material basis in heterozygous mutation in the TRA2B gene on chromosome 3q27.

Associated genes (1):
- Tra2b (transformer 2 beta): implicated via orthology, IEA based on TRA2B (Hsa)

Identifier: DOID:0070715
Parent terms: is a autosomal dominant intellectual developmental disorder
